methylmalonate-semialdehyde dehydrogenase (acylating, NAD+) activity
Candida dubliniensis CD36, Gene Ontology annotations

Catalysis of the reaction: 2-methyl-3-oxopropanoate + CoA + NAD+ = propanoyl-CoA + hydrogencarbonate + NADH + H+. Can also use malonate (3-oxopropanoate) as a substrate. The reaction occurs in two steps with the decarboxylation process preceding CoA-binding. Bicarbonate rather than CO2 is released as a final product.

Identifier: GO:0004491
Parent terms: is a oxidoreductase activity, acting on the aldehyde or oxo group of donors, NAD or NADP as acceptor
Aspect: molecular function
Evidence codes: IEA electronic annotation

Genes annotated directly (1):
- ALD6 (Ald6p): enables, IEA
